Disease: congenital disorder of glycosylation type IIf
Species: Mus musculus
Database: Alliance of Genome Resources disease annotations
Description: A congenital disorder of glycosylation type II that has material basis in an autosomal recessive mutation of the SLC35A1 gene on chromosome 6q15.
Identifier: DOID:0070258
Synonyms: carbohydrate deficient glycoprotein syndrome type IIf; CDG2F; CDG IIF; CDGIIF; CMP-sialic acid transporter deficiency; congenital disorder of glycosylation type 2F
Parent terms: is a congenital disorder of glycosylation type II; is a autosomal recessive disease
Evidence codes: IEA electronic annotation

Associated genes (1):
- Slc35a1 (solute carrier family 35 (CMP-sialic acid transporter), member 1): implicated via orthology, IEA based on SLC35A1 (Hsa)
